Gene set: mongolian
Species: Homo sapiens
Database: Harmonizome dataset GeneRIF Biological Term Annotations
Set type: biological term
Association: gene-biological term associations from literature-supported statements describing functions of genes
Measurement: association by literature curation

Genes (34):
- UGT8 (UDP glycosyltransferase 8)
- APOE (apolipoprotein E)
- AS3MT (arsenite methyltransferase)
- SCD (stearoyl-CoA desaturase)
- CYP11B2 (cytochrome P450 family 11 subfamily B member 2)
- AGT (angiotensinogen)
- REN (renin)
- GAB2 (GRB2 associated binding protein 2)
- MMP2 (matrix metallopeptidase 2)
- CYP2J2 (cytochrome P450 family 2 subfamily J member 2)
- HLA-C (major histocompatibility complex, class I, C)
- BRCA1 (BRCA1 DNA repair associated)
- LCE3C (late cornified envelope 3C)
- HLA-B (major histocompatibility complex, class I, B)
- MSH2 (mutS homolog 2)
- CLCNKB (chloride voltage-gated channel Kb)
- NR4A2 (nuclear receptor subfamily 4 group A member 2)
- CYP2C8 (cytochrome P450 family 2 subfamily C member 8)
- CYP2C19 (cytochrome P450 family 2 subfamily C member 19)
- PPARGC1A (PPARG coactivator 1 alpha)
- CYP1A2 (cytochrome P450 family 1 subfamily A member 2)
- MIR124-1 (microRNA 124-1)
- ADAM33 (ADAM metallopeptidase domain 33)
- CRP (C-reactive protein)
- HLA-A (major histocompatibility complex, class I, A)
- CYP2D6 (cytochrome P450 family 2 subfamily D member 6 (gene/pseudogene))
- SLC26A4 (solute carrier family 26 member 4)
- CYP2C9 (cytochrome P450 family 2 subfamily C member 9)
- TECTA (tectorin alpha)
- ACE2 (angiotensin converting enzyme 2)
- ALDH2 (aldehyde dehydrogenase 2 family member)
- AURKA (aurora kinase A)
- SLC12A3 (solute carrier family 12 member 3)
- LCE3B (late cornified envelope 3B)
